positive regulation of protein localization to membrane (GO:1905477)
Drosophila melanogaster, FlyEnrichr library GO Biological Process GeneRIF Predicted zscore

Set type: genes predicted for the term from their co-expression with genes already linked to it

Genes (40):
Abp1, ago, alpha-Cat, chif, chm, Chro, ck, Cp190, CtBP, Cul1, CycA, dia, ebi, Girdin, hop, Hsf, IKKepsilon, Ino80, Kdm5, klar, lola, Mad, Mi-2, msl-1, nito,
pea, PlexA, polybromo, Ptp69D, pzg, Rme-8, Sfmbt, sl, SoYb, Spt6, stwl, Top1, Top2, Tudor-SN, Utx
